Organism: Homo sapiens
Source: Enrichr library Rummagene transcription factors
Set type: gene sets mined from supplementary tables of open-access papers
Resource: https://rummagene.com/

Genes (119):
NFKBIA, TMPRSS2, IFNA1, EIF2AK4, IFNAR1, KPNA1, ACTG1, MAPK10, IFNA8, MAPK9, TBK1, TNFRSF10B, TNFRSF10D, HSPA8, XPO1, TRIM25, IFNA17, IFNA7, JAK2, GSK3B, IL6, MAP2K4, IFNA10, CREBBP, IRF7,
FDPS, IFNA13, TLR7, CYCS, IFNA21, IFNG, CIITA, IFNGR1, AKT1, TMPRSS4, FAS, IFNGR2, PIK3CD, IFNA2, ATF2, JUN, TNFRSF10A, TICAM1, MAP2K2, FURIN, MAPK1, AGFG1, SOCS3, EP300, IRF3,
EIF2AK3, NLRX1, IL33, RNASEL, PIK3CA, TNFRSF10C, IL12B, IFNA14, IFNA5, NUP98, MAPK8, IFNA6, NLRP12, HSPA2, JAK1, IFNA4, KPNA2, EIF2AK1, RSAD2, MAP2K1, NFKB1, IKBKE, IRF9, PIK3R3, MAP2K3,
CCL5, EIF2S1, MAP2K7, TNFSF10, NXT2, IFIH1, AKT2, PML, RAE1, RAF1, CASP9, PRKCA, IL12A, DNAJC3, MAPK11, MAPK13, FASLG, EIF2AK2, IL18, PIK3R2, NXF1, IVNS1ABP, PIK3R1, CXCL10, IL1B,
ACTRT2, MAPK14, TLR3, TYK2, IRAK4, IFNA16, MAP2K6, MAPK12, TMPRSS13, PIK3CB, AKT3, MYD88, IFNAR2, TLR4, ADAR, CPSF4, CPSF4L, IKBKB, VDAC1

Gene set: PMC8144624-41598 2021 90212 MOESM7 ESM.xlsx-apla05164 AIV LPS-Gene ID KEGG IRF6
Study: PMC8144624
